Organism: Homo sapiens
Source: KEA3, KinomeScan library
Content: kinases bound by a drug in KINOMEscan assays

Kinases bound (44):
STK3, VGFR2, ITK, JAK3, ABL1, VGFR1, FLT3, BMX, PLK4, STK16, AXL, MP2K4, PIK3CA, FLT4, TTK, MAPK8, MERTK, FGFR3, YES1, PGFRB, MAPK15, LCK, TXK, MET, PTK6,
NUAK2, RET, TEC, PTK2B, EGFR, BMP2K, SRMS, PAK4, SLK, CSF1R, ERBB4, STK10, BLK, BTK, KIT, SRC, MAPK10, JAK2, TIE1

Set: KIN001-123
